Kinase: EPHA6 (EPH receptor A6)
Organism: Homo sapiens
Source: KEA3, prePPI library
Content: binding partners predicted by PrePPI

Interacting proteins (268):
PNCK, FGFR4, PRKCB, WNK2, DIPK1B, ASB10, EFNA5, PHC2, NPR1, BTK, LCK, LYN, AXL, IGF1R, GRB2, DCLK1, NIM1K, BMX, FES, BRAF, CD8B, NEK3, POU3F1, CACNA1A, PSKH1,
EPHA5, MARK2, GRB7, NUDCD2, PRKCQ, MAP3K20, FER, LMTK3, FGR, PKDCC, EPHA7, LCP2, KAZN, CSNK2A1, CCNA2, MYLK4, FNDC4, SH2B2, KSR2, DGKD, GRB10, SAMD1, SNCA, MAP3K5, IRAK3,
EPHA3, EPHA4, MST1R, PCLO, MAST4, DIPK2B, MAPK6, PDPK1, EPHA10, PTPN11, USH1G, ASZ1, PPFIBP1, IRS4, BCAR1, MAPK9, ERBB4, NEK10, PPP1R27, CAMKV, RET, CNKSR1, PDIK1L, INSRR, ROS1,
OTOR, CAMK2B, YWHAQ, SFMBT2, GRB14, MATK, BICC1, DDHD2, AKT1, PRKCD, EPHB1, PRKCZ, DAPK1, PTPRD, POU1F1, MET, FGFR2, JAK1, TSSK2, ROR2, SHC1, RPS6KA4, GRK1, CSNK2A3, KDR,
STAT1, CDK2, BMPR1B, FLT3, AAK1, STAT3, FYN, TGFBR1, CDK5, SRMS, PTPRG, PPFIA4, CDKL3, PTPRT, NPM1, CAMKK2, DIPK1A, MAPK12, JAK2, YES1, PLEKHA7, MAP3K4, SIK2, NFE2L3, SAMD14,
TEK, EFNA1, PHC3, FGFR1, DDR1, PIK3R3, MINK1, MAP3K11, IL31RA, DAPP1, HIPK4, STAT5B, TP73, ITK, ANKK1, PTK2B, PTK2, ERBB3, LRRK2, TXK, PIK3R1, KDM6B, EPHB6, MAPKAPK5, YWHAZ,
ABL2, CAMK2A, PLS3, CDK13, YWHAE, EPHB3, MAPK8IP2, EFNA4, AKT2, DIPK2A, SRC, TNK1, SAMD10, RYK, LIMK1, PRKD1, ABL1, LATS1, DCLK2, SAMD11, IRAK1, PKN3, CIT, SHC3, NTRK3,
MAP3K21, POMK, FGFR3, TEC, EPHA6, MUSK, HCK, EPHA2, HIPK3, EFNA2, PHKG2, MAP3K19, EPHA8, TNK2, GRK5, PSKH2, CSK, EPHA1, PRKCE, ACVR2B, RPS6KC1, SOCS1, L3MBTL3, GPHA2, ANKS1B,
KIT, GSK3B, ANKS6, MYLK3, PAK3, STKLD1, BMPR2, PRKCA, L3MBTL1, PTK6, ESR1, MAPK3, LTK, EPHB4, CDKL2, TRIB3, DDR2, SYK, ZCCHC14, CCNB1, RUNX1T1, ANKS3, RAF1, FLT1, PRKD3,
NCK1, CATSPER2, MAP3K10, RPS6KA5, SAMD7, ERBB2, EGFR, PAK1, ADRB2, DIPK1C, SOCS3, FN1, IRAK4, AURKA, PDPK2P, KALRN, ARAF, ANKS4B, EPHB2, ADGRB3, ABI1, ERN2, CD8A, ALK, BLK,
GSK3A, ACVR1C, PLK2, FLNA, CNKSR2, JAK3, EFNA3, CDK5R1, CNKSR3, GRK2, SAMD12, MAPK4, SCML4, NTRK2, MAP3K3, INPPL1, INSR, NTRK1
